# GO0007044 cell substrate junction assembly

Organism: Homo sapiens
Source: miEAA, miRWalk GO mature

microRNAs (21):
- hsa-miR-186-5p
- hsa-miR-30a-5p
- hsa-miR-98-5p
- hsa-miR-124-3p
- hsa-miR-34a-5p
- hsa-miR-25-3p
- hsa-miR-92a-3p
- hsa-miR-31-5p
- hsa-miR-335-5p
- hsa-miR-148b-3p
- hsa-miR-32-5p
- hsa-miR-222-3p
- hsa-let-7b-5p
- hsa-miR-15b-5p
- hsa-miR-1-3p
- hsa-miR-760
- hsa-miR-183-5p
- hsa-miR-484
- hsa-miR-1229-3p
- hsa-mir-31
- hsa-miR-92b-3p
